MSX1 (msh homeobox 1)
Homo sapiens, ChEA3 tissue library, osteoblast

Content: genes co-expressed with the factor in samples of this tissue

Co-expressed genes (300):
SULT1A1, NPAS3, CELF4, GPRC5C, GAP43, ADRB1, OPRK1, BASP1, GCM1, SLC25A48, CYYR1, VPS26A, FABP5P3, LRTM1, AC091493.1, KLLN, GPR35, WNT3, PPM1N, FFAR2, FAM110D, WSCD2, HMGN1P14, DPP6, MTHFD2P1,
MROH9, CHST5, RPS3AP46, JPH3, GRIA4, AC004386.4, AKR1B10, BCDIN3D, MSI1, KCNJ3, SLC35G1, RP11-350G24.2, ELAVL3, TEDDM1, RP11-93O17.2, ADAMTS18, PCYT1B, FGF8, NKIRAS1, CELF5, ADSS2, MINAR2, HNF1B, ABC7-42418200C9.1, FHAD1,
TBR1, VSTM4, KIAA0319, MYO5B, ABCC2, LILRB1, NIFKP4, UBTFL9, TBPL1, LGI1, NKAPL, RP11-628J14.1, RPLP0P2, CDH19, UTS2, TRIM45, ZIC2, RP11-43P5.1, AC008686.1, SCUBE1, SYNDIG1, PIR, ECHDC1, RP11-529A4.4, MTCO1P12,
BPGM, POPDC3, GRM3, ADCY8, ADCY1, THEM5, SLC9A2, TLK1, DIRAS2, CRB1, SAXO2, SLC22A9, SIX3, EMX2, RP11-113I24.1, RPGRIP1, MIR9-1HG, EIF1, TDP2, PRSS41, OR8B5P, INSYN1, PROK2, RGS3, TSPAN7,
AC073055.2, ALKAL2, MSX2, LRP4, ZNF286B, RP11-241F15.9, SLC71A2, PIGX, RPL7AP28, EEF1A1P31, HSPH1, AC113404.1, ZIC1, EYA4, OSGIN2, DIRC3, B4GALNT1, MISO1, RP11-416H1.1, SLC47A1, NMUR2, STOX2, PSG2, CH507-152C13.3, TGFB3,
SH3GL2, ADAMTS8, EFR3B, NMB, NTSR1, ZNHIT6, TRIM16L, PGBD5, DNAJA4, LONRF2, USP27X, TNFSF9, RP11-15P13.1, AICDA, C1orf216, RAB31, GALNT9, TMEM179, F11, CENPBD1P, CYP7A1, CTB-161J7.1, SIGLEC9, PGD, EPM2A,
PEG3, KRTAP21-2, CDADC1, SRXN1, ELFN1, RTL6, NOVA1, TXN, RFK, ZIC5, SIGLEC18P, RSPH1, FOXB1, TRMT61B, GPR85, SLC7A11, TUBB8P11, ANKS1B, ERBB4, MEP1B, PROKR1, ST6GAL1, SPSB2, CISD2, AC009237.17,
AC009238.7, CTC-459F4.8, RP11-91I11.1, LTC4S, CYSTM1, MARCHF9, WWTR1, TREML3P, HKDC1, COPS8, ARMCX6, CYP4X1, DTX1, ZNF663P, RHEB, LMX1B, RWDD4, KCNA2, RP11-640N20.8, SPTLC3, RP11-329N22.2, CNTNAP2, TEX36, BTK, DNAJA1,
ATP6V0E1, ZNF66, GPR27, RP11-206P5.1, NQO1, LRRIQ4, UBXN10, SEC63P2, PANX2, COL13A1, RP11-958J22.2, ZIC4, AC026954.6, IL1RAPL2, PCDH17, RP11-445O16.2, AASDHPPT, PITHD1, PNLIPRP3, SUPT20HL2, FCER2, UBTFL11, DDX39BP2, TMOD2, PPFIA2,
EIF1AX, TTC29, RP11-404E12.1, UBBP2, TXNL1, VSTM2B, MBP, ALDH3A1, SYBU, SCAMP5, ZNF271P, THBD, RPS7P12, NAA50, PRELID3BP4, SNRPCP16, SLC39A2, RIOK1, IFNL3P1, ICA1, IGF1, SEC22C, IGLV8-61, RP5-928E24.4, SLC16A6,
ACOT13, CEP15, JAKMIP3, MAK16, RABEP1, CYCSP35, TENM2, GADD45G, ZFP91, PRDX1, ISCA1, UBLCP1, RP11-322E11.6, PRRX1, COL6A6, SERPINB2, TALDO1, CEP19, TYW3, RP11-345J4.1, EIF3J, CCR1, FMR1, NTN1, RABIF,
PRMT3, PRKCB, SNX2, VIPR1, GAS2, ELAC1, CD3G, LY96, CCDC160, CACNA2D3, RP1-273G13.2, CHIT1, RPGR, RPP25, GCLM, RIPPLY3, BMPR1B, CCND2, C1QL2, RP11-1396O13.2, RP11-778J16.2, NXNP1, DOK6, LRRN3, SMIM15
